# TFs Regulate miRNAs related to cardiac hypertrophy

Organism: Homo sapiens
Source: miEAA, miRPathDB WikiPathways mature

microRNAs (19):
hsa-miR-125a-5p, hsa-miR-125b-5p, hsa-miR-126-3p, hsa-miR-138-5p, hsa-miR-143-3p, hsa-miR-146a-5p, hsa-miR-155-5p, hsa-miR-184, hsa-miR-206, hsa-miR-21-5p, hsa-miR-26b-5p, hsa-miR-29b-1-5p, hsa-miR-29b-3p, hsa-miR-340-5p, hsa-miR-34a-5p, hsa-miR-409-3p, hsa-miR-422a, hsa-miR-708-5p, hsa-miR-9-3p
